GO term: metal ion transmembrane transporter activity
Species: Rattus norvegicus
Database: Gene Ontology annotations
Description: Enables the transfer of metal ions from one side of a membrane to the other.
Identifier: GO:0046873
Parent terms: is a monoatomic cation transmembrane transporter activity
Child terms with annotated genes: potassium ion transmembrane transporter activity (163); sodium ion transmembrane transporter activity (173); calcium ion transmembrane transporter activity (140); lead ion transmembrane transporter activity (1); magnesium ion transmembrane transporter activity (19); transition metal ion transmembrane transporter activity (44); metal cation:monoatomic cation antiporter activity (45)
Aspect: molecular function
Further genes annotated only to more specific terms: 428
Evidence codes: IEA electronic annotation; ISO sequence orthology

Genes annotated directly (2):
- Slc39a2 (solute carrier family 39 member 2): enables, IEA; ISO
- Slc12a2 (solute carrier family 12 member 2): enables, IEA; ISO

Genes annotated directly: enables, IEA (16):
- Slc11a1 (solute carrier family 11 member 1)
- Slc11a2 (solute carrier family 11 member 2)
- Slc39a1 (solute carrier family 39 member 1)
- Slc39a10 (solute carrier family 39 member 10)
- Slc39a11 (solute carrier family 39, member 11)
- Slc39a12 (solute carrier family 39 member 12)
- Slc39a13 (solute carrier family 39 member 13)
- Slc39a14 (solute carrier family 39 member 14)
- Slc39a3 (solute carrier family 39 member 3)
- Slc39a4 (solute carrier family 39 member 4)
- Slc39a5 (solute carrier family 39 member 5)
- Slc39a6 (solute carrier family 39 member 6)
- Slc39a7 (solute carrier family 39 member 7)
- Slc39a8 (solute carrier family 39 member 8)
- Slc39a9 (solute carrier family 39, member 9)
- Tmem165 (transmembrane protein 165)
